increased histone H4-K8 acetylation at silent mating-type cassette during vegetative growth
Schizosaccharomyces pombe, PomBase single-locus phenotype annotations

A cellular process phenotype observed in the vegetative growth phase of the life cycle in which the acetylation of lysine at position 8 of histone H4 in silent mating-type cassettes occurs to a higher extent than normal.

Identifier: FYPO:0008173
Parent terms: is a increased histone H4-K8 acetylation during vegetative growth

Genes whose perturbation gives this phenotype (2):
- pcr1 (DNA-binding transcription factor Pcr1): pcr1delta (deletion, Chromatin immunoprecipitation experiment) PMID:15292231
- atf1 (Atf-CREB family transcription factor Atf1): atf1delta (deletion, Chromatin immunoprecipitation experiment) PMID:15292231
